ZXDB (Homo sapiens): relations recorded in curated interaction databases

ZXDB interacts with ARB2A (BioGRID) [PMID 33961781]; ARK2N (BioGRID) [PMID 33961781]; CENPB (BioGRID) [PMID 33961781]; CXXC1 (BioGRID) [PMID 33961781]; DDX39A (BioGRID) [PMID 32393512]; EIF4A3 (IntAct/BioGRID) [PMID 32296183]; ELAVL1 (BioGRID) [PMID 19322201]; FBLN5 (BioGRID) [PMID 33961781]; FBXO38 (BioGRID) [PMID 33961781, 35813202]; NTSR1 (BioGRID) [PMID 33961781]; RPL3L (BioGRID) [PMID 33961781]; SETD1A (BioGRID) [PMID 33961781]; TAF9B (BioGRID) [PMID 33961781]; TRRAP (BioGRID) [PMID 33961781]; TSEN2 (BioGRID) [PMID 33961781]; USP20 (BioGRID) [PMID 32296183]; VPS72 (BioGRID) [PMID 33961781]; ZGPAT (IntAct/BioGRID) [PMID 32296183].